Set: TG(20:0/20:3n6/20:4(8Z,11Z,14Z,17Z))
Species: Homo sapiens
Database: Harmonizome dataset HMDB Metabolites of Enzymes
Link: http://www.hmdb.ca/metabolites/HMDB45966
Set type: metabolite
Association: protein-metabolite associations by manual literature curation
Measurement: association by literature curation

Genes (34):
- LPL (lipoprotein lipase)
- PNLIPRP2 (pancreatic lipase related protein 2 (gene/pseudogene))
- APOA1 (apolipoprotein A1)
- DGAT2 (diacylglycerol O-acyltransferase 2)
- LIPF (lipase F, gastric type)
- PNPLA3 (patatin like domain 3, 1-acylglycerol-3-phosphate O-acyltransferase)
- P4HB (prolyl 4-hydroxylase subunit beta)
- APOA5 (apolipoprotein A5)
- PNLIP (pancreatic lipase)
- MOGAT2 (monoacylglycerol O-acyltransferase 2)
- APOB (apolipoprotein B)
- LIPE (lipase E, hormone sensitive type)
- LIPA (lipase A, lysosomal acid type)
- LIPC (lipase C, hepatic type)
- CD36 (CD36 molecule (CD36 blood group))
- MGLL (monoglyceride lipase)
- APOA4 (apolipoprotein A4)
- CEL (carboxyl ester lipase)
- CETP (cholesteryl ester transfer protein)
- MTTP (microsomal triglyceride transfer protein)
- PNPLA4 (patatin like domain 4, phospholipase and triacylglycerol lipase)
- DGAT1 (diacylglycerol O-acyltransferase 1)
- MOGAT3 (monoacylglycerol O-acyltransferase 3)
- CPT2 (carnitine palmitoyltransferase 2)
- LIPG (lipase G, endothelial type)
- CPT1A (carnitine palmitoyltransferase 1A)
- CPT1B (carnitine palmitoyltransferase 1B)
- PLB1 (phospholipase B1)
- MOGAT1 (monoacylglycerol O-acyltransferase 1)
- APOE (apolipoprotein E)
- SLC27A1 (solute carrier family 27 member 1)
- PNLIPRP1 (pancreatic lipase related protein 1)
- CES1 (carboxylesterase 1)
- APOC3 (apolipoprotein C3)
